GO term: gap junction channel activity involved in cardiac conduction electrical coupling
Species: Macaca mulatta
Database: Gene Ontology annotations
Description: A wide pore channel activity that enables a direct cytoplasmic connection from one cardiomyocyte to an adjacent cardiomyocyte. The gap junction passes electrical signals between the cells contributing to cardiac conduction.
Identifier: GO:0086075
Parent terms: is a gap junction channel activity involved in cell communication by electrical coupling
Child terms with annotated genes: gap junction channel activity involved in atrial cardiac muscle cell-AV node cell electrical coupling (1); gap junction channel activity involved in AV node cell-bundle of His cell electrical coupling (3); gap junction channel activity involved in bundle of His cell-Purkinje myocyte electrical coupling (1)
Aspect: molecular function
Evidence codes: IEA electronic annotation

Genes annotated directly (1):
- GJA5 (gap junction protein alpha 5): enables, IEA

Further genes annotated to more specific terms (2):
GJC1, GJD3
